# Esotropia

Organism: Homo sapiens
Source: Harmonizome dataset DISEASES Text-mining Gene-Disease Association Evidence Scores 2025
Set type: disease
Association: gene-disease associations from automated text-mining of biomedical literature
Measurement: association by text-mining

Esotropia is a strabismus in which the eye turns inward toward the nose. (Human Disease Ontology, DOID_9840)

Genes (255):
KIF21A, ROBO3, PMM2, PHOX2A, CHN1, TUBB3, PAX6, TSPAN10, FAM25C, FRMD7, LCA5L, SMAD9, CRYBA1, FOXE3, TRIM8, PDE6G, GET1, UNC80, CHD7, HESX1, OTX2, XYLT1, NR2E3, ANTXRL, ALG6,
MGST2, GPR143, SALL4, MKRN3, RPGRIP1, HOXB1, SNRPN, KERA, POMGNT1, RS1, FAM25A, TUBB2B, CACNA1F, MPI, UNC79, ESX1, ZNF408, MECP2, MAGEL2, CACNA1E, TRPM1, AGAP9, CRYBB2, PIGK, RPE65,
ALG2, TSPAN12, POMT2, MUSK, PIGL, PITX2, GUCY2D, PITX3, BEST1, COL9A1, PIGT, B3GAT3, ABCB10, RDH12, TTI2, MYH13, NAXE, POMC, CYLC1, CKMT2, CKMT1B, CKB, CKM, GJA3, AIPL1,
PHOX2B, HOXA1, SURF1, SYT1, PKIA, NPLOC4, NAA10, PCDHGC4, CRYBA4, COL11A1, TMEM11, TUBA1A, KMT2D, CHAMP1, NALCN, B3GLCT, PAX2, FKTN, VSX2, GDF6, PRAMEF25, SLC38A8, B4GALT7, SALL1, SLC6A5,
POMT1, CRX, GLRA1, TENM3, IGF1, ELP4, CRYBB3, OCA2, NDP, EXOSC8, FOXC1, FMR1, CEP290, CRYAA, EBP, KCNV2, PCDH12, CACNA1A, BFSP2, SHH, EXOSC9, PIGH, PRAMEF14, OR1M1, CRYBB1,
STRA6, PIGQ, GDF3, SGSH, GJA8, BRAT1, SIL1, B3GALNT2, KIF11, COL2A1, CRYGD, SLC35C1, ALDH1A3, SOX2, PRSS56, FZD4, GLRB, SIX3, MPLKIP, OPA3, OR4L1, SMG9, EDN2, CCNQ, PURA,
WNT2, PIGY, ALG3, NF1, GMPPB, EXOSC5, NYX, ACTG1, NAA15, GTF2IRD1, UBE3A, ATP1A3, KCNV1, MYOD1, COL9A2, SLC16A2, B3GNT8, PLXND1, PRUNE1, DPM3, NIPBL, GOLGA8R, TUBB6, SLITRK2, COL4A1,
POLG, NR2F1, COG8, DOLK, KDM6A, C12orf56, NGLY1, GMPPA, NDN, RPGR, TSEN54, AHDC1, CDKL5, MRPS34, MYH14, GNRH1, DNPH1, CLCN4, SCN2A, UFSP2, DAG1, PROKR2, ATP9A, PRELID1, HS2ST1,
BMP4, TYR, CRYGS, SERPINC1, CPA6, VAX1, HPS3, RERE, XYLT2, LEMD3, PSMG1, B3GALT6, ADAT3, COL11A2, MAF, IQSEC2, GABRA1, TUBB4A, SIM1, SCN1A, ADAMTSL2, CANT1, COL9A3, ALG1, PACS1,
PGAP2, CHST14, FBXO48, RXYLT1, TUBGCP6, RET, COX20, CPLANE1, EXOSC3, CP, CEP85L, WDR73, NPY4R2, RARB, LRP2, NRXN1, AHI1, CABP4, FOXL2, SPRYD3, COL25A1, EFNB1, UFSP1, SNURF, EML1,
ATP6V0A2, SOX3, EXOSC1, MYH1, ADGRG1
